Compound: PTAEROXYLIN
Species: Homo sapiens
Database: Probes & Drugs

Targets (6):
- ALDH1A1 (aldehyde dehydrogenase 1 family member A1): biochemical pActivity 4.4
- ALOX15 (arachidonate 15-lipoxygenase): biochemical pActivity 4.7
- CYP3A4 (cytochrome P450 family 3 subfamily A member 4): biochemical pActivity 4.6
- HPGD (15-hydroxyprostaglandin dehydrogenase): biochemical pActivity 4.6
- KDM4E (lysine demethylase 4E): biochemical pActivity 4.4
- MAPT (microtubule associated protein tau): biochemical pActivity 4.65
